microRNA set: regulation of locomotor rhythm (GO:1904059)
Species: Homo sapiens
Database: miEAA, GO Annotations indirect mature

microRNAs (111):
- hsa-let-7c-5p
- hsa-miR-100-5p
- hsa-miR-101-3p
- hsa-miR-103a-3p
- hsa-miR-1250-3p
- hsa-miR-125a-5p
- hsa-miR-1277-5p
- hsa-miR-128-3p
- hsa-miR-129-5p
- hsa-miR-1305
- hsa-miR-1321
- hsa-miR-138-2-3p
- hsa-miR-142-5p
- hsa-miR-144-3p
- hsa-miR-1468-3p
- hsa-miR-149-3p
- hsa-miR-16-5p
- hsa-miR-181b-5p
- hsa-miR-186-5p
- hsa-miR-190a-3p
- hsa-miR-193a-5p
- hsa-miR-196b-5p
- hsa-miR-199a-3p
- hsa-miR-204-5p
- hsa-miR-205-3p
- hsa-miR-211-3p
- hsa-miR-211-5p
- hsa-miR-2114-5p
- hsa-miR-216a-3p
- hsa-miR-218-5p
- hsa-miR-224-5p
- hsa-miR-27a-3p
- hsa-miR-27b-3p
- hsa-miR-30a-3p
- hsa-miR-30d-3p
- hsa-miR-30e-3p
- hsa-miR-3133
- hsa-miR-3163
- hsa-miR-3188
- hsa-miR-340-5p
- hsa-miR-3681-3p
- hsa-miR-373-3p
- hsa-miR-376a-3p
- hsa-miR-376b-3p
- hsa-miR-3973
- hsa-miR-4270
- hsa-miR-4441
- hsa-miR-4449
- hsa-miR-4470
- hsa-miR-4511
- hsa-miR-4668-3p
- hsa-miR-4711-5p
- hsa-miR-4728-5p
- hsa-miR-4729
- hsa-miR-4739
- hsa-miR-4755-5p
- hsa-miR-4756-5p
- hsa-miR-4760-3p
- hsa-miR-486-3p
- hsa-miR-487a-5p
- hsa-miR-487b-5p
- hsa-miR-496
- hsa-miR-497-5p
- hsa-miR-5000-5p
- hsa-miR-5006-3p
- hsa-miR-5011-5p
- hsa-miR-507
- hsa-miR-513a-5p
- hsa-miR-5197-5p
- hsa-miR-520c-3p
- hsa-miR-520d-5p
- hsa-miR-520g-3p
- hsa-miR-520h
- hsa-miR-524-5p
- hsa-miR-532-5p
- hsa-miR-545-3p
- hsa-miR-548ac
- hsa-miR-548ae-3p
- hsa-miR-548ah-3p
- hsa-miR-548aj-3p
- hsa-miR-548am-3p
- hsa-miR-548aq-3p
- hsa-miR-548bb-3p
- hsa-miR-548c-3p
- hsa-miR-548d-3p
- hsa-miR-548h-3p
- hsa-miR-548j-3p
- hsa-miR-548p
- hsa-miR-548x-3p
- hsa-miR-548z
- hsa-miR-557
- hsa-miR-5588-3p
- hsa-miR-5590-3p
- hsa-miR-607
- hsa-miR-623
- hsa-miR-630
- hsa-miR-642b-5p
- hsa-miR-6502-3p
- hsa-miR-659-3p
- hsa-miR-6754-5p
- hsa-miR-676-5p
- hsa-miR-6785-5p
- hsa-miR-6805-5p
- hsa-miR-6832-3p
- hsa-miR-6883-5p
- hsa-miR-7112-3p
- hsa-miR-744-5p
- hsa-miR-7844-5p
- hsa-miR-98-5p
- hsa-miR-99a-5p
- hsa-miR-99b-5p
